Organism: Macaca mulatta
Source: Gene Ontology annotations
Aspect: biological process
Evidence codes: IEA electronic annotation

Genes annotated directly: involved in, IEA (4):
- CCNF (cyclin F)
- CENATAC (centrosomal AT-AC splicing factor)
- NPM1 (nucleophosmin 1)
- TMEM67 (transmembrane protein 67)

Further genes annotated to more specific terms (6):
- CDK5RAP2 (CDK5 regulatory subunit associated protein 2)
- KAT2A (lysine acetyltransferase 2A)
- KAT2B (lysine acetyltransferase 2B)
- LOC713490 (RNA-binding protein 4)
- SAXO6 (stabilizer of axonemal microtubules 6)
- TRIM37 (tripartite motif containing 37)

GO term: negative regulation of centrosome duplication
Any process that decreases the frequency, rate or extent of centrosome duplication. Centrosome duplication is the replication of a centrosome, a structure comprised of a pair of centrioles and peri-centriolar material from which a microtubule spindle apparatus is organized.
Identifier: GO:0010826
Parent terms: is a regulation of centrosome duplication; is a negative regulation of centrosome cycle
Regulates: negatively regulates centrosome duplication
Child terms with annotated genes: negative regulation of centriole replication (6)
